Organism: Mus musculus
Source: Enrichr library ESCAPE (part 1 of 2)
Set type: gene sets from embryonic stem cell studies: binding targets, perturbation responses, interactions and screen hits
Resource: http://www.maayanlab.net/ESCAPE/

Up-regulated or higher (2130):
Bmal1, C1ra, Hspa12a, Ly6g6e, S100a7a, Cpne7, Pkd2l1, Phldb1, Nppb, Ak5, Inhbb, Ephb1, Pkd2, Smpdl3a, Frmpd1, Pyroxd2, Ramp1, Adrb1, Cavin3, LOC674794, Cdc42ep5, C130081A10Rik, Nfatc1, Taf7l2, Plek2,
Pou2f3, Spata45, Nrg1, Bglap3, Gsta1, Kpna7, Magef1, Sncaip, Nrip1, Abca4, Zeb1, Epb41l4b, Pus10, Cenpf, Tmem51, Dlx1, Dnajc21, Tceal1, Nckap1l, Elf5, C030027H14Rik, Cckbr, Gjb5, Ncf2, LOC236220,
Glipr2, Tcstv6a, Snx32, Ccnd3, Gpsm2, Gdpd3, Zc3hav1l, Zfp353-ps, Pecam1, Pgm2, Cxcr4, Ly6c2, Emx1, Gsta3, Stac2, Gm7292, Tmem132e, Nlrc3, Gm14137, Hgd, Or13g1, Sh2d3c, Fxyd6, Fbxo27, Tekt2,
Runx1, Nupr1, Pramel6, Fyn, Mybl2, Zp3, Itpr1, Ltc4s, Kirrel3, Zfp334, Dnase1, Cited1, Ighv3-5, Nccrp1, Tlnrd1, Phaf1, Pitx1, Six5, GM1713, 2200001K16Rik, Capg, Trim15, Msh6, Trpc6, Gap43,
Ppp1r16b, Myl2, Pde10a, Qki, BC051142, Fnbp1l, Ildr2, Gjb4, Gm5475, Cga, Zfand5, Tomm40l, Rcan2, Tln2, Gpr83, Sphk1, 1700024G13Rik, Pabpn1l, 1700024F20Rik, Zfp707, 2310069B03Rik, Pmp22, Wnt7b, Tesc, Khsrp,
Rasd1, Msx3, Tcf7l2, Mreg, 2310043L19Rik, Kdr, E030011O05Rik, C1qtnf6, Tmem35a, Cerk, Atp6v1c2, Tfcp2l1, Mlana, Stx11, Prtn3, Tle5, Gatd3a, Xkr6, Gprc5a, Klrb1c, Cpb2, Batf2, Fstl3, Mvp, 4933407I18Rik,
Cdhr5, Slc25a18, 9030625G05Rik, 4933405L10Rik, D7Zem2, Drc1, Podn, Pxylp1, Gm16063, SIGLEC5, Areg, Ptger2, Msx1, Zfp42, Dnah10, Tbx3os1, Rasl11a, Sema4f, Dlx1as, Rnf152, Zfp68, Rgs8, Foxd1, Zfp518b, Cux2,
Slc6a11, Ripply3, Dip2a, Parp4, Celf3, 2900011G08Rik, Nicol1, Spmip9, Snx30, A630001O12Rik, Krt8, Bmp1, Dhrs2, Sgce, Arl6ip5, Trank1, Sod2, Glis3, Rhox5, Ffar2, Foxf2, Plcb3, Psd4, C2cd2l, Il10rb,
Cutal, Fndc5, Esrrb, Shisa2, Tdpoz8, Trnp1, Slc32a1, Nt5c1a, 9430078K24Rik, Cacna1a, Itln1, Lhfpl1, Vdac1, Ankrd24, Vstm5, Six1, Evx1, Ugdh, Adamts18, Slc36a2, Zbtb4, Cdkn2a, C1rl, Ppp2r5a, Ncam1,
Zdhhc9, Pla2g12b, Tpbg, Fam110c, BC046404, D130007H15RIK, Fabp3, Entrep2, Hbegf, Pibf1, 9130230L23Rik, Abhd14b, Plagl1, 4833419G08Rik, Src, She, Tfpi, 5033426E14Rik, Ssh1, Phf19, Abcg4, Spock2, Fam107b, Myot, Kif28,
Tmem92, Irgm2, Sms, Dlx3, Rgs5, Pax8, Rundc3a, Mppe1, Cygb, Them4, Tdrp, Igh-V3660, Chsy3, Ehf, Slc24a1, Tmem273, Tafa4, Tnfrsf25, 2610028E06Rik, Pbp2, Tfap2a, Dkkl1, Ikbke, Oxct1, Siah2,
Ptgir, Emx2, Rap1gap2, Mrgprf, Elapor2, Tbx1, Stpg1, Chrna1, Chn2, 9530039L23Rik, Grik4, Igf1, Dmrt3, Gk5, Cryaa, Tafa5, Cib2, Atxn1, Rnd1, Htr5b, Fam114a1, Hspa1b, Dlx6, Pde9a, Svip,
Ldlrad2, Spmap1, Grik3, Ctdspl, Rcsd1, Nlrc4, Wipi1, Efhb, Rin3, Mcu, Gsc, Ptgr1, 1700011B04Rik, Anxa3, Pole4, Mt4, Unc13d, Il10ra, Crppa, Sgms2, Grin3b, Zdhhc1, Exoc3l, Rom1, Gabrr3,
Psap, Mip, LOC434335, Myrip, Hoxa11os, Dok5, Elfn1, Rbpj, Ube2dnl1, Arhgef26, Bmp8b, Dyrk4, Ddah2, Ccl20, Gpc3, Rpp25, Oog2, 5031425E22Rik, Pdxk, Spaca7, Cd59b, Serpinb3c, Isl2, Phactr1, Thrb,
Igfbp5, Rhox6, Arhgap29, Cldn23, Hsh2d, Or12k8, Ifitm6, Vstm2b, Col16a1, Mt1, Oas2, 2010308F09Rik, Synpr, Elf3, Akr1c12, CYPT9, Panx1, Ano5, Lama4, Nxpe3, Myl6b, G0s2, Hesx1, Mpv17l, Taar2,
Ngfr, AI836003, Amot, Sox5, Wdr45, Tex264, Foxg1, Lmo4, Pou6f1, Tgm1, Pogk, BC021614, Pgbd5, Tdpoz5, Kctd16, Sik2, AI451617, 5330430C04Rik, Cacna1g, Fndc3b, Tcp10c, Cxcl5, Fam25a, Fancd2os, GM7963,
Hkdc1, Rpl10a-ps2, EG226955, Nrp2, Crispld2, Entpd3, B4galnt4, Rab5c, Vpreb1a, Peli3, Zmiz1, Igsf5, Pdgfra, Lrrc8e, Aifm2, S100a10, Ldhb, Prl2c3, Htra4, Lck, Aldh1a3, Mymx, Ccdc177, Phyh, Hbb-bh1,
Klf14, CYPT8, Galnt16, Pantr1, Kirrel1, Asb16, Ptafr, Cmtm8, Gal3st4, Capn3, Tmtc2, Otub2, Smarcal1, Foxc2, Slc30a2, Ang2, Erg, Khdrbs1, Cadm1, Hmgb3, Pcp4, Cdca3, Pate14, Insig1, Gcnt3,
Sox21, Lpar3, Gamt, D230017M19Rik, Cst11, Lypd6b, Sp7, Flvcr2, Glb1l2, Gla, Slc29a1, Gipc2, Aldh1a1, Bloc1s3, Cnksr2, Dio3, C2cd4d, Rims1, Chst11, Acvr2a, Parp3, Smbd1, Nkpd1, Fam111a, 4930523C07Rik,
Cited4, BC039966, Fbxl8, Rundc3b, Cmklr1, Rhou, Cd1d2, Tnfaip8l2, Jun, Sh3tc1, Glrx, Tmem117, Gulp1, Stmn4, Sobp, Gata4, Scd2, Col27a1, Tbc1d10b, Myof, Mybph, Inafm1, Arrb1, Sox6, Tm4sf5,
Hydin, Slc30a10, Amfr, Vstm2l, Slc22a21, Qpct, Stk33, Oplah, Ldaf1, Barx2, Mrln, Cyp2r1, Ntrk1, Mgst3, Plac1, Hsd17b12, St8sia1, Cd9, Eif2c5l, Ca5a, 1700008H02Rik, Tmem179, Gas2l3, Myo18a, Acsbg1,
Slc25a14, Piwil1, Fam3d, A330094K24Rik, Nxph1, Fxyd2, Tcstv1a, Fbxo2, G430049J08Rik, Gjd3, Tamalin, Tmem25, Dmtn, Sh3rf1, Prkcq, Arsb, Wls, BC061212, 5730416F02Rik, Blvrb, Susd6, Rab37, Hs3st1, Ccdc68, Dclk3,
Aoc3, Mmp17, Cacna2d3, C1s1, Krt25, Sgcg, Hapln3, Sncg, Zbtb7b, Gmds, Klk12, Foxb2, Ptgs1, Rab6b, Bcl6, Rcn1, Tspan32, Gcnt1, Jam3, Kit, Brinp2, A630012P03Rik, Tlr5, Slc7a1, Nppa,
Padi4, Eml2, Bmper, Trp53inp2, LOC665635, Fhod1, Hnrnpul2, Dmrt2, Ugt2b38, Cxcl16, Trpm1, Khdc3, Lsmem1, Rasa4, Map2k6, Rbm20, Tmem108, Clic3, Pik3cb, Nfe2l3, Rdh11, Caly, Kctd7, Krt28, Chga,
Mid2, Paqr9, Synpo2l, Clgn, Trpv4, Cage1, Sh2d4a, Slc44a1, Ncs1, Kcnq1, Asgr1, Lrig3, Mb21d2, Macroh2a3, Ceacam5, Blk, Abr, Grid2, Ptbp3, Klhl2, Sez6, Dsc2, Plekhg4, A830039N20Rik, Kcnq4,
Shtn1, Nos1ap, Tnk2, Oat, Crym, Cdhr4, BB166591, Slc16a5, Adam32, P2rx5, Cebpa, Bcl2l1, Tpm3, Maf, Tle6, Cstdc4, Traf5, Acoxl, Tmem200a, Triml2, Fig4, Crabp1, Hhip, Gja4, Stk32a,
Guca2a, Rxra, Mfsd6, Lypd1, Dleu2, Slx, Hlx, Cystm1, Lefty2, 1700016P03Rik, Gxylt2, Nppc, Tcpm1, Bhlha9, Ptprz1, Nudt4, Zfp516, AV249152, Sh2d6, Nmnat3, 4933421I07Rik, Slc5a6, Jhy, Cnrip1, Ptpn20,
Slc7a9, Plcxd3, Kctd18, Atp8a1, Nrxn3, Hdac8, Hpcal4, B4galt5, Irx1, Niban1, Proser2, Nrk, Ascl2, Hoxa13, Tmem243, Padi3, Plekha2, Ulbp1, Pou4f3, D430041D05Rik, Pkp3, Usp27x, Ypel5, Klk10, Gpat3,
Nherf2, Madcam1, Ucp2, Rad54l2, Tmem51os1, Gm4990, Tecta, Vav1, Nexn, Rnf135, Slc41a2, Elovl7, Hoxa9, Krt27, Plbd1, Rec114, Fancm, Hid1, Ankrd9, Olig1, Igfbp3, Nup62cl, Pglyrp1, Psd3, Adamts7,
Slain2, Xpnpep2, Simc1, Kcnt1, Slc16a9, Ca6, Krt18, Slc7a5, Kctd15, Lrpap1, Necab3, Mypn, Mfsd2a, Camk2n2, Syne2, Robo3, Drd5, Ccdc38, Obsl1, Samd5, Cntn1, Pxn, Nol4l, Gabrd, Pou6f2,
Dsg2, Adam21, Jak2, 6330444E15Rik, St8sia5, Kcng3, Prdm16, Slc6a12, Tdrd7, A330044H09, Lingo1, Mesp1, Alyreffm14, Cd59a, Cmbl, Sorl1, Ca15, Nkd1, Cfap299, Tsc22d1, 4930429H19Rik, Hoxa7, Jam2, Bnip5, Map6,
Pcp4l1, Ecscr, Frat1, Phex, Itgb1bp2, Tspan1, Popdc1, Bclaf3, Pcdh8, Emp2, Cpvl, Lrp12, Sohlh2, Klk13, Sgpp2, Ptgs2, Btbd3, Sik1, Cd109, Lhx2, Gabra1, Ocrl, Tradd, Adam9, 9430037G07Rik,
Raph1, Cpa2, Ppm1e, Krt7, Ubash3b, St6gal1, Lgals1, Or6b3, Klf8, 2810403G07Rik, Mesd, Bcorl1, Rprml, Gm8437, 9930035N15RIK, Cnih3, 1700034H15Rik, Opn3, Casz1, Tceal5, Icam4, 2200002D01Rik, Apold1, Dlx6os1, Smap2,
Aard, Vax2, Parm1, Slc2a3, Nxph3, Raly, Akap6, Cebpe, Slc25a2, Abcb1a, Ins1, Apol8, Gm8978, Mob3c, Cbr3, Gfra1, Slc2a6, Calcoco2, Cxcl14, 2310008N11Rik, Gjb2, B3gnt9, Adgrg2, Tmem64, Tdpoz1,
Zdhhc19, Tnfrsf21, Pycr2, Myl4, Gm9124, Smad7, Smyd3, Wnt7a, Man1c1, Prkcg, Celf6, AU015836, Mfrp, Nxpe4, Gria3, LOC380994, Speer4d, Lrrc73, Lurap1l, Hivep1, Lemd1, Slc60a2-ps1, Epha7, S100a11, Idi2,
Tbx21, Cfap45, Nectin4, Ky, Smad6, Asb7, Elavl1, Mamdc2, Scn1b, Trf, Usp26, Cyp2d13, Brwd1, Fosl2, Arl6ip6, Kif17, Gaa, 1700001O22Rik, Med13l, RP23-336F11.32, Slc35f3, Kcnj12, C2cd5, Arhgap18, Eif4e3,
Pawr, Mmrn2, Plet1, Agrp, Sccpdh, Rab17, LOC548103, Lrrc15, C230062I16Rik, Gsx2, Vti1a, Slc30a3, Ankrd35, Slc8a1, Mansc1, Ube2u, Krt71, Epb41l3, Amigo3, Sorbs1, Ehbp1, Glcci1, Eeig2, Ptpn13, Vmn2r26,
Peg10, Abca5, 5033406O09Rik, Gss, Syt16, B3gnt2, Cndp2, Aebp2, Dusp16, Cts6, Tmprss11d, Slc45a2, Hhat, E130202H07Rik, Klhl29, Pde4d, Rrm2, Npm2, Tshz1, Znrf4, Nkx1-1, 2510009E07Rik, Rasl11b, Specc1, Lgi1,
Hbq1a, Plekhs1, Abtb3, Lbhd2, Adamts9, Mtfp1, Rnf111, Itgb4, Rtl8c, Gm7160, Vwde, Slc18a3, Dynlt5, Gm11545, Smim45, Ccpg1, Herc4, A330009N23Rik, Cacna1c, Slc12a7, Itgav, Mcub, Misp3, Aqp7, Krt6a,
Arid3a, Shox2, Cidec, Igip, Cdx2, Trim43b, Eln, Pcdh15, Zcchc18, Opn4, A630081D01Rik, Ahsg, Glrb, Gm6999, Cpne6, Dnajc22, Tnfrsf19, Grtp1, Pgm5, Acss2, Ly6e, Ppp2r2c, Fam168a, Bcl2l15, Ptprb,
Prrt4, Slc34a3, A430108G06Rik, Srxn1, Grip2, Rel, Zim1, Slc4a1, Ffar4, 4831426I19RIK, Snx10, Zfp503, Phlda1, Tm2d2, Chpt1, Cfap20dc, 3830612M24, Fam234a, Tgfbr3, Sack1e, Mageh1, Scrn1, Trim25, Magee2, Ablim2,
Gjc2, Smim3, Nf2, Fes, Prkch, Ly6a, Slc10a4, Htr1f, Hand2, Tent5b, Tmem217, Ampd3, Rock2, Trarg1, Myoz3, Bmp7, Pex13, Eva1a, Slc26a2, Dync1i1, Sptlc2, Dennd3, Ttc9, Frat2, Adgrg5,
Pnma1, Exoc3l4, Capn6, BC016579, Scn5a, Rpia, Fam24b, Ifnb1, H60c, 4833445I07Rik, Slc45a3, Prdm8, Slc17a9, Bace2, 4930519G04Rik, Wnt16, Fhl1, Gpx7, Gcm2, Thy1, Lgals4, Gm9265, Or10d1, Arhgef6, ODZ3,
Pde1a, Pknox1, Zfp553, Ict1os, Pof1b, Mtnr1b, Cyp2t4, Skap1, Cplx2, Kcnj4, LOC432488, Evx1os, Npas1, Gpc2, Slc5a1, Gm4779, Kdelr1, Cbs, Hoxa10, Limk1, Jade3, Sox9, Adora2b, Bhmt2, Atg16l2,
Tmem62, Gpr20, Lonrf3, Tmem45b, Uhmk1, Muc4, 1700028I16Rik, Klhl40, LOC676330, Prss35, Rasa2, Gfi1b, Ssmem1, Nlgn2, Tifa, Strip2, Psmd5, Cdc42ep3, Slc25a41, Matn2, Adgra3, Plekhg5, 5730410E15RIK, Pvalb, Mst1r,
Zfp59, Ets2, Vmn1r32, Or8d1b, Osbpl8, Tcim, Gstm3, Tktl2, Fam240a, Fbxl21, Oas1h, Hes1, Myl10, Ppara, Ppp1r36, Cgnl1, H2-Ab1, Mvb12b, Ankrd66, Ctsh, Tmsb10, Cd2, 2210416O15Rik, Zmynd10, Gstm7,
Spp1, Sgpp1, Pnoc, Nim1k, Tbc1d13, Ostm1, Kalrn, Macroh2a2, 4930455B14Rik, Mbp, 1810053B23Rik, Ube2l6, Lrrn4cl, Avpi1, Ggt1, Kctd19, D430019H16Rik, 1810062G17Rik, Sidt2, Rell1, Dusp9, Slc25a20, Rnf182, Rasgrp2, Gcgr, Bgn,
Mpzl1, Relb, Dscam, 2310065F04Rik, Ednra, RP23-394O9.3, Sdc4, Nptx1, Aqp5, Myo1b, Chst2, Zbtb10, Nos3, Gnao1, Peli2, Lama1, 4930483J18Rik, Ebp, Isoc2a, Eya2, Tacc1, Tubb2a, Fcgrt, Ptx3, Esr1,
Fabp12, Adgrf5, LOC665678, Ang, Scamp1, Armc2, Tmem116, Sapcd1, Haus6, Lrp5, Aldh1b1, Eci3, Commd7, LOC625360, Tfrc, Chtf8, Tceal3, Rnf39, Ccl25, Itga7, Dlx4, Gmnn, Lix1, 4930414N08Rik, Ccdc82,
S100a16, E2f6, Ift70a1, Sema3e, Smoc2, C130075A20Rik, Prdm13, Slc6a6, Wnt10a, Serpinb6a, Apcdd1, Glud1, Pmfbp1, Rfx8, 9530019H20Rik, Smpd1, Egfl6, Hr, Hmgn5, Zscan4c, Ido1, AW822252, Or10al2, Aspa, Thrsp,
Msx2, Gad1, Baiap3, Plaur, Plxnd1, Krt23, Prrg2, Igfbp1, Aldh1a2, Foxa2, Rilpl2, Mdfic, Th, LOC546296, Mybpc3, Ly6k, Fitm1, Hmgn3, H2-M5, Plscr2, Nipsnap3a, Capn12, Nr6a1, 5730510P18Rik, Tgfb1,
Gstm6, Vav3, Asxl3, Mdga1, Cpeb4, Osbpl3, Galnt12, Dner, Pip5kl1, Nuak1, Card9, Parp8, Kcp, Mnx1, Msc, Lyn, Prnp, Klf5, Dnah11, Ccdc88b, Zdhhc14, 1110032F04Rik, Bmp6, Kcne2, Syt1,
Hic1, Pcdhac2, Dlx2, Scara3, C1qtnf12, Pmaip1, Slco1a5, Gstm1, Lexis1, 9530082P21Rik, Lpar1, Cnnm1, Rhof, Sorbs2, Snx7, Plin2, Cfh, Dnah2os, Lgmn, Pla2g7, Pkmyt1, Pfkfb4, Camk1d, Bmp2k, Ids,
Tubb3, Matn3, Ahnak, Nod2, Rasgef1c, Me1, Slc25a35, Spem1, Zc3hav1, Samd9l, Atp2b3, 4930546C10Rik, Notch4, Ppnr, Tmbim1, Galntl5, Tnnc1, Gm10760, Foxl2, Btrc, Pcolce2, Ppp1r1b, Ctnnal1, Agxt, Inhca,
Sycn, Gchfr, 1700027A07Rik, Loxl4, Ror2, Ror1, Dram1, Ptp4a2, Lrrc56, Zp2, Dlx5, Camk1, Bhlhe41, Mme, Smarca2, Lta, Mir124a-1hg, C030013E06Rik, Kcnab2, Gltpd2, Pdc, 2900009J20Rik, Dact1, Gpr162, Kcnn2, Miox,
2500004C02Rik, Gm5190, Sync, Speer4c1, Adamts19, Aloxe3, Adamtsl5, Slc38a5, Nedd4l, Catsperz, Bmp8a, Chct1, Atoh8, Hs3st3b1, Kynu, Akr1c18, Zfp202, Ano2, Batf3, Tada1, Fyttd1, Or5w18, Tk1, Cryba4, Dtd2,
Arhgef9, Fcgr3, Espn, Col13a1, Acta1, Nme2, D230046O15Rik, Satb2, LOC433944, Hpgd, Gm5627, Prss23, Lamc2, Lix1l, Cabp1, S100g, Rlbp1, Pramel39-ps, Lgi3, Calcr, Pxdn, Nipal3, Gpr37l1, Pbx2, Il17b, Rab3a,
Klk15, Pnma8a, Otop2, Abcg5, Slc9b2, Stard13, A730049H05Rik, Kl, Epop, Heca, Kank4, E130006D01Rik, Snai1, Cdh3, Chrna5, Acp7, Snx25, En1, Or10p22, Slc26a4, Lhx9, Cend1, Mertk, Htra1, Krt19,
Ttll7, Ccdc169, Mest, Apob, Spsb2, Arf2, Mir22hg, Cd79b, Adam10, Emp1, Usp6nl, Gast, Tm9sf5, Gsn, Fam181a, Ttc12, Hspb3, Kdelr3, Rasgef1b, Spef1l, Dlgap3, Atg4c, Smg6, P4htm, Myb,
Prr15, Nkx2-4, Itga11, Card11, Kcnab3, Plxdc1, Pyy, Ptprm, Lrrc8c, Ube2ql1, Gm4983, Serping1, Lag3, Ager, Clcn5, Mmp9, Smoc1, Smim33, Pla2g4c, Oog1, C130074G19Rik, 9130230N09Rik, Fgf17, Tnfsf18, Lgals3,
Ca2, Wfdc2, Pcdh19, Plekhg3, Adcy5, C8a, Adamts4, Ggta1, Amn, Slc44a4, Tpm4, Abcb6, Sgo2a, Tspan18, Slc4a8, Cphx1, Chst12, Tex13b, Eloa, E2f8, Tlcd5, Gprc5c, Ripor1, Serpinb6c, Endou,
Fam135b, Cyp2j5, Speer9-ps1, Esx1, Psma1, Ucp3, 9030613N10Rik, Foxc1, Plppr4, Calca, Cbfa2t3, Mical2, Ell3, Nfkbiz, Gm5606, 8030474K03Rik, Asic2, Bnc1, Ppp1r9a, Ppp2r2b, Lrrk1, Fam131c, Clec2l, Gdap5, Slco3a1, C230031I18RIK,
Tbx18, Rilp, Prss39, Adra2b, Lrp4, Apon, Tceal6, Efemp1, Tmem144, Abo, Wnt5b, Rnf24, Spry1, Tmem253, Cpn1, Tmem44, Tppp3, Cldn10, Gdf9, Dnah2, Crygn, Rasl2-9, Inpp4a, Clxn, Serp2,
Stard8, Ankrd42, Slc51a, Wnt10b, Gm7244, Prkd1, Lypd3, Tacr2, Gadd45b, Lrfn2, Lgi2, LOC675962, Ddhd1, Adgrg1, Bbs2, Tns4, Hoxd8, Pglyrp2, Lrrn3, Opcml, 6720468P15Rik, Camk2a, Zeb2os, Cyp26a1, 4930528J11Rik,
Dux, Mfge8, Dnaja4, Map2, Xlr4a, Nlrx1, Ceacam10, Hip1r, Trim50, Ankrd2, Klhl35, Apoc2, Gm5409, Chst8, Igfbpl1, Lmo2, Tdpoz3, Rab44, Fezf2, Cobll1, Airn, Eno4, Trpm6, Scml4, Vit,
D18Ertd613e, Exosc9, Or1x2, Fam81a, Pla2r1, Nrn1l, Mpped2, Ackr3, Tigar, Calm3, Gpr156, Tfap2b, Nrg2, Gtf2ird1, Trabd2b, Sct, Agtrap, Insc, Spata31e2, Fgfr4, Ptgr3, Kcnn4, Pigt, Wnt6, Celf4,
Phactr2, Irs1, Mims2, Lct, Slc66a2, Stxbp5l, Adgrb2, Eif2ak3, Stk32c, C2cd4c, Rapgef2, Rasl10a, Cap1, Slc52a3, Fhit, Pkp1, Tubb2b, Wdr1, Adamts3, Qrfpr, Peg12, Rmdn2, Acvr1, Bambi, Flrt1,
C1qtnf2, Sec14l1, B3galnt1, Wfikkn2, Krt17, Aldh16a1, Vax1, Tmem37, Abcb1b, Sephs1, Fads6, A2m, Cgas, Fgd6, Rtn4rl1, Cd63, Nova2, Afap1l1, Nol4, Usp17lc, Taf7l, Adamts8, Ppp1r2-ps7, Mgat5b, Insyn1,
Hmx2, Fzd1, Cdh6, Cd8b1, Sly, Tmem14a, A730020M07Rik, Cdh17, Neat1, Mpst, Kcnj11, Lipg, Msl2, Afmid, Fat3, Mras, Fam13c, Tmt1b, Sycp3, 1810010H24Rik, Irs2, Chrng, Asgr2, Carmil1, Aldh1a7,
Ropn1, Or1m1, Akr1c13, 1700063D05Rik, Npw, Ctnnbip1, Fhl2, Zc3h12a, Grk3, Lgals6, Slc39a6, Tmprss11b, 2210409E12Rik, Tpbgl, Mir100hg, Drd1, Edn1, B930049P21Rik, Hspbap1, Eps8l2, LOC552880, Cebpb, Baalc, Fbn2, Spink2,
Lmo1, Gna14, Cdh15, Scart1, Slc37a1, Tm7sf2, Rab27a, Serpinb6d, A630072L19Rik, Ephb2, Lnx1, Tdpoz4, A830005F24Rik, Hmx3, Ogfrl1, Cpd, Tbx3, Atp2c2, Dlk1, Nherf4, Fsip1, Jph2, Inafm2, Ly6g6d, Cmtm3,
AI646023, Barx1, Cdh20, Tmod4, Galnt14, Rab12, Cyp2f2, Stxbp6, Or4d6, Myo1h, Ankrd33b, Ropn1l, Vim, Actl7b, Traf1, Laptm4b, Bcl2l14, Ucma, Cfap57, Fam89a, Ido2, Milr1, Slc39a12, Gpx2, Plekhf2,
Ttyh2, Adgrg6, A830010M09Rik, Hmces, Aldoart2, Rai1, Tfap2c, Rspo2, Zfp607b, Bcl11b, Ocm, 9530059O14Rik, Chi3l1, St8sia6, Cyp3a41b, Plpp3, C2cd4b, Emilin1, Cables1, 1700025G04Rik, Col5a3, Plb1, 3830432H09Rik, Rgs14, Rnf227,
Slc27a5, Dapl1, Misp, Abhd3, Dct, Abtb2, Gdf10, Hk3, Tnfsf13b, Gm6117, Duxf3, Tatdn2, Or5p79, Pdgfa, Zbtb44, Dcaf5, AF529169, Cypt12, Pcdh12, C1ql2, Prr13, Gsr, Myo1g, Ndp, Zbtb45,
Klf4, Trim29, 4933413J09Rik, Bdkrb2, Ttc9b, Greb1, Xlr, Dok7, Vnn1, AA619741, Tsga8, BC048679, Vldlr, EG668730, AI593442, Prdm6, Nol3, 1700001K23Rik, Prok1, Sh2d4b, Daglb, Anxa5, Wfdc10, Pitx2, AI854517,
Rtkn2, Mpp4, Clic1, Grid2ip, Or10d5, Pepd, Mgarp, Eefsec, Caskin1, Nqo1, A330048O09Rik, Hoxc10, Selenom, 4930449E01Rik, Padi1, A030005L19Rik, Col17a1, Npy, Smchd1, Muc16, Abcd1, Teddm3, Pepf, Otx2os1, St3gal4,
Cpq, Mael, Rtl5, Daam1, Acot5, Fam246a, Runx3, S100a13, Rin1, Lrp8, Lefty1, Tmem178, Plscr1, 9030624G23Rik, Tsc22d3, Dmrtb1, Stom, 9030619P08Rik, Adamts16, Cd248, Calcb, Spock3, Btn1a1, Dhfr, Slc25a4,
Fetub, Ins2, Popdc3, Golm1, Fhip1a, Nfkbia, Csrp2, Dusp8, Flt1, Kif26b, Shroom1, Gsx1, Timp3, 1700052I22Rik, Styk1, Mall, Dock10, Gm2a, Gm14015, Tbc1d21, Ube2q2l, Ctsm, Ctnna1, Mmp15, Tlcd2

Set: DLX3-19796622
Study: PMID:19796622
